Organism: Homo sapiens
Source: miEAA, GO Annotations indirect mature

microRNAs (46):
- hsa-miR-124-3p
- hsa-miR-1293
- hsa-miR-139-3p
- hsa-miR-1827
- hsa-miR-203a-3p
- hsa-miR-2115-5p
- hsa-miR-219b-3p
- hsa-miR-302f
- hsa-miR-3180-5p
- hsa-miR-363-5p
- hsa-miR-3670
- hsa-miR-4432
- hsa-miR-4483
- hsa-miR-451b
- hsa-miR-452-5p
- hsa-miR-4659a-3p
- hsa-miR-4659b-3p
- hsa-miR-4676-3p
- hsa-miR-4696
- hsa-miR-4722-5p
- hsa-miR-4768-3p
- hsa-miR-516a-3p
- hsa-miR-516b-3p
- hsa-miR-520a-5p
- hsa-miR-525-5p
- hsa-miR-615-3p
- hsa-miR-627-3p
- hsa-miR-6501-3p
- hsa-miR-6512-3p
- hsa-miR-665
- hsa-miR-6720-5p
- hsa-miR-6728-3p
- hsa-miR-6742-3p
- hsa-miR-6745
- hsa-miR-6756-5p
- hsa-miR-6766-5p
- hsa-miR-6776-5p
- hsa-miR-6808-5p
- hsa-miR-6840-3p
- hsa-miR-6849-3p
- hsa-miR-6875-3p
- hsa-miR-6893-5p
- hsa-miR-7162-5p
- hsa-miR-892c-3p
- hsa-miR-940
- hsa-miR-943

microRNA set: cellular response to interleukin-13 (GO:0035963)
